TEAD3 (TEA domain transcription factor 3)
Homo sapiens, ChEA3 tissue library, endocrine glands

Content: genes co-expressed with the factor in samples of this tissue

Co-expressed genes (300):
SERINC2, TNIP1, PRSS22, PTMS, TNK1, RAB15, CLIC6, SOWAHB, PDGFB, S100A11, FBXO2, PACS1, PTPN23, PERP, PIEZO1, RAB11FIP5, ACTN4, LRP10, ARF3, TRIM47, DAXX, BCL2L2, RPS15AP36, LYNX1, TNFRSF18,
PRR36, HSPB8, BSPRY, PALM3, SLC4A2, DDR1, HSFX1, SPINT1, IL23A, GNB1, NUCB1, SLC12A4, SEL1L3, RTKN, YPEL2, CRB3, ARTN, EPOP, ATP13A2, KRTCAP3, RNF225, ITM2C, SLC12A7, ZNF664, ESRRG,
ARHGEF37, PGAP6, CANT1, TEAD2, SEPTIN5, ZYX, EEIG1, ESPN, MICALL1, OTUD1, RP11-1223D19.5, NECTIN2, HCG4P3, YPEL5, TSSK5P, TGFB1, CDC50A, DENND1C, KLHDC7B, PDE4A, LOC102723475, GAD1, CEP170B, ATP1B1, LRRC61,
KIF1C, CCDC92, CTD-2331H12.5, CHGA, KIF13B, VMO1, PDLIM1, DSG2, MAGEE1, PALLD, FILIP1L, CLSTN3, HMGA1P8, TMEM184B, MINK1, IPMK, SH3GLB2, CDIPT, NCKIPSD, HMGXB3, CXCL16, CLDN4, HMCES, IL4R, RAB11FIP3,
ITGB6, BICDL2, RLN1, RCAN1, TTC22, GPRC5B, WDTC1, B4GALNT3, PEX5, KCNJ16, TJP2, SYCP2L, PRR18, CGN, DMTN, RAB17, CADM4, MYO1C, EPB41L3, CA11, PNPLA6, PIP5K1C, BP-2171C21.4, N4BP3, SMKR1,
MAP7, RAP1GAP2, CSNK1D, DCTN1, TNFRSF12A, ERP29, FOXL2, GMIP, EFCAB14, ZBED10P, EZR, CRYBG2, RAB5B, NDRG1, KLF17P2, RHOQ, SMPD2, CD59, TNFSF10, DSC2, HOMER3, UPF1, PHC1P1, ABCG4, SYK,
MAFK, SDF4, CD9, ANO6, EFNB3, ARL8A, ODAD4, SLC36A1, MYO6, ZNF865, GCM2, PXN, RP5-1187M17.10, ATP1A1, GADD45A, SCMH1, ATP2C1, SEPTIN8, ALDH3B2, TCN1, FLII, TTC9, PRRC2A, WWC1, RAB19,
TIGD4, RELL2, CISD1, CLEC2L, GLTPD2, ETS2, SLC28A3, ACTR1B, AC006449.1, AC006449.2, ZBTB4, GAS6, PGM1, PCDHGB1, ABHD8, AHCYL1, KCNJ13, INPP1, FURIN, SCAF1, CAPN2, FBRS, AC006994.3, TFE3, ALCAM,
VANGL2, FLOT1, RHOV, CTPS1, MAPK13, AGAP3, LMTK3, RELB, POPDC2, PPP2R5B, GRIK5, STEAP3, RP13-608F4.5, PGRMC2, DIAPH1, GREM2, ROR1, GGN, DMRT2, SHB, PRKCSH, ITGA2, PVALB, LGI2, TEX261,
ZBTB22, CD40, GATA3, COBL, AC112229.1, NLGN2, TAF15, MCC, PPP1R11, SYT12, NHSL3, MYO5A, SV2A, HCG4, PRR14, RAI1, SLC39A1, FBLN1, GBP3, LACC1, TAPBP, CAPNS1, ISY1-RAB43, ABCC4, RCBTB1,
SLC31A2, LRRC10B, SLC39A7, SAMD10, PTPA, ITGAV, MORN5, MIR1199, ZER1, TNFAIP2, PCDHAC2, SLC39A6, MSX2, PAX1, CENPB, SLC25A23, YKT6, LLGL2, FGF16, MLLT6, GLS, SH2D4A, CTC-559E9.9, FLOT2, TSPAN9,
TSPAN1, SH3BP5L, CYP39A1, FBXW4, AL034550.1, ZNF768, LMCD1, GPR143, ST14, ARL6, SIX1, PRLR, STAT6, FLRT3, MYH9, GBP2, PRKCG, TAF6, DNAJB2, ATP6AP2, DIRAS1, ASPHD2, EPN3, ZFAND3, FAM107B
